PRPF18 (Homo sapiens): relations recorded in MSigDB transcription factor motif sets

PRPF18 has its expression controlled by ELK1; FOXL1; SOX5.